# positive regulation of nitric oxide biosynthetic process

Organism: Gallus gallus
Source: Gene Ontology annotations
Aspect: biological process
Evidence codes: IBA biological aspect of ancestor; IDA direct assay; IEA electronic annotation; ISS sequence or structural similarity

Any process that activates or increases the frequency, rate or extent of the chemical reactions and pathways resulting in the formation of nitric oxide.

Genes annotated directly (3):
- GCH1 (GTP cyclohydrolase 1): involved in, IDA PMID:9226880
- HSP90AA1 (heat shock protein 90 alpha family class A member 1): involved in, ISS
- F1NKG5: involved in, IBA; IEA

Genes annotated directly: involved in, IEA (8):
- A0A8V0YHD2
- AGXT2 (alanine--glyoxylate aminotransferase 2)
- ASL (argininosuccinate lyase)
- ASS1 (argininosuccinate synthase 1)
- CD36 (CD36 molecule)
- CLU (clusterin)
- INFG (interferon gamma)
- INSR (insulin receptor)

Identifier: GO:0045429
Synonyms: positive regulation of nitric oxide anabolism; positive regulation of nitric oxide biosynthesis; positive regulation of nitric oxide formation; positive regulation of nitric oxide synthesis; up regulation of nitric oxide biosynthetic process; up-regulation of nitric oxide biosynthetic process
Parent terms: is a positive regulation of biosynthetic process; is a regulation of nitric oxide biosynthetic process
Regulates: positively regulates nitric oxide biosynthetic process
